PMC10274674-media-4.pdf-5-MAP4K1 MAP4K1
Homo sapiens, Enrichr library Rummagene kinases

Study: PMC10274674
Set type: gene sets mined from supplementary tables of open-access papers
Resource: https://rummagene.com/

Genes (31):
ANKRD11, BEST2, CEP70, CH25H, CNPY4, EPHA5, GJD4, HDAC6, KCNK12, LTK, MAP2K1, MATR3, MIOS, NID2, NKTR, NR2F6, NXNL1, OARD1, OR6N2, OR7C1, OR7C2, PCDHAC2, PEX26, POU5F2, PTGDS,
RAD21, SH3GLB1, TAL2, TBCC, TDP1, WWP1
